# GO0046907 intracellular transport

Organism: Mus musculus
Source: miEAA, miRWalk GO mature

microRNAs (7):
- mmu-miR-15a-5p
- mmu-miR-17-5p
- mmu-miR-297a-5p
- mmu-miR-301b-3p
- mmu-miR-324-3p
- mmu-miR-425-5p
- mmu-miR-9-5p
